BATF
Homo sapiens, Harmonizome dataset JASPAR Predicted Human Transcription Factor Targets 2025

basic leucine zipper transcription factor, ATF-like. The protein encoded by this gene is a nuclear basic leucine zipper protein that belongs to the AP-1/ATF superfamily of transcription factors. The leucine zipper of this protein mediates dimerization with members of the Jun family of proteins. This protein is thought to be a negative regulator of AP-1/ATF transcriptional events. [provided by RefSeq, Jul 2008] (NCBI Entrez Gene Database, 10538)

Link: https://ncbi.nlm.nih.gov/gene/10538
Set type: transcription factor
Association: target gene-transcription factor associations predicted using known transcription factor binding site motifs
Measurement: association by computational motif search

Genes (1819):
GYG2, FAM25G, H4C15, OR51E2, OR51C1, RAPH1, NT5C1B-RDH14, KRTAP10-12, SLAMF9, PRR20E, CDH15, CLCA2, ZNF479, IQCF1, SFTPA2, OTULIN-DT, CD163L1, ZNF185, RELA, FPGT-TNNI3K, SUV39H1, LORICRIN, LMNB2, ZNF547, NANOS3,
OR4F17, GABPB2, CYB5R2, THOC6, ZNF614, DUSP13B, APOBEC2, PGAP1, CTAGE8, NOL6, MYOCOS, LONP1, RHOJ, LOXL2, VAMP4, KCTD18, CD68, OR9I1, CLCF1, KIF20B, CYP3A7-CYP3A51P, RNASE7, YLPM1, KRTAP10-11, NPPC,
CFAP45, LINC02268, IVL, CWC27, ZBTB42, BTBD16, GNG8, SLC19A1, P4HA3, SUPT20HL1, TP53RK, MPZ, BIN3, CT45A8, ATAD3C, NPM1, CLDND1, PTMS, CDC42SE1, KLRF2, VN1R2, TBC1D26, CREB3L4, RIMBP2, MFAP2,
POTEF, NOC3L, TMEM175, GLIS3, TRIM6-TRIM34, CNOT6, GCLC, IFI44, RAB36, PMCH, OR9A4, GPD2, DNAH8, HGD, AKR1C2, TMEM39B, RND3, ZNF516, ODAPH, CLVS1, VCY, PLAAT1, CD22, CTAGE9, CTAGE6,
ZXDB, OR10A6, NIPAL4, SGK3, ORMDL3, OR52B2, OR5BS1, RASSF8, GPHRA, GTF2IRD1, UBC, DNM3, OR5AR1, AKR1B15, ABCA13, SLCO2B1, TDRD3, EMP1, EZH1, VEPH1, PCDHGC5, ARHGEF7, NLRP4, BRIP1, H3C7,
SLC38A1, CDC42EP2, PCDHGA2, LZTS1, S100A2, ZNF782, PCDHB6, OSBPL10, LNX1, LRRIQ3, FPGT, THSD4, TRPC1, ZNF548, UBE2E3, AMZ1, ZC3H12A, GCNT3, GRID2, TRIM54, MUC5AC, TPRX2, RASSF6, DUSP12, RTF1,
CES5A, MED12, SLC47A1, DEFB116, CHGA, PMPCB, HLA-DOB, SSBP1, IL2RB, ATP1B4, TMEM273, H2AC11, GALNT18, BBS2, KRTAP10-7, KRTAP5-7, SLC28A1, OR1N1, CCL15, ANKRD20A1, PRR23D2, TRIM22, RPL22L1, FAM110A, LASP1,
ZFP37, TCEAL6, XYLB, BTBD19, CHURC1-FNTB, STK40, MC5R, ADRA1B, CT45A10, THOC3, ZNF429, NAPSA, LPXN, LRRC74A, ANGEL1, SOCS4, CDC73, NLRP1, DST, ATAD1, OR56A3, PFN2, STRA6, CD36, CRLF2,
NAB1, MED28, PLEKHF2, MRC1, FXYD2, PADI4, TNFSF11, CACNA1D, L3MBTL3, SPRR2D, DGKB, SPINK6, LRRC71, CDH19, KRTAP21-3, SLC35G2, CAPN2, ARL14EPL, SERPINH1, PRAMEF11, SLU7, SSU72L3, TRAF1, SLAMF8, TMEM260,
NUF2, ZNF138, MUC22, RNF212B, SPATA31D4, SPATA31D3, FPR2, SPEM3, TGFBR2, VPS72, CSF1, IFRD1, PDE8B, CDHR4, CRIPTO3, MPP4, OAS3, DHX34, EXOG, BBOX1, EFCAB10, ZNF486, NDUFA2, IL1A, C1D,
LILRB4, LGALS7B, PI15, ADH7, ZBTB47, SNRPA, ACRV1, CPA4, TMEM255B, MLPH, GNG7, SYNE2, LIPE, MIB2, PKHD1, USP26, CAPN7, CD200R1, MRPL37, RSPH14, COLEC10, RPL23, CTAGE1, GATB, OR10H1,
LY6G6F, LY6G6F-LY6G6D, PATE4, SLC25A26, TRAPPC8, DEFA5, CPA6, CCR7, TTC12, IL19, SNTN, YAE1, F2RL2, BECN1, PYGO2, CDCA4, GABRA2, KRTAP2-2, PTH1R, OR4C45, HTN3, SLC25A19, GTSF1L, BET1, ETDB,
ENTPD5, BBOF1, GTF2E2, TNFSF14, PRM3, MMP7, MS4A5, KLF18, MMP2, CASP14, HTN1, SH3D19, FHIP1A, GDI2, USP38, METTL6, EPAS1, GAK, CACNA1E, APOC3, KCNV1, PRPS1L1, PFN1, ANKFN1, FLNC,
OTOL1, MICALL1, ASDURF, KRTAP2-3, LINC02762, CAMK4, IL17B, FGF13, DYRK1A, LAMC2, YJU2B, CCL5, SULT1B1, LPA, PPDPFL, FRMPD2, LY6K, NFIA, ARSH, LYST, FCRL6, SNX29, NPIPB2, DSPP, SNRNP200,
LYPD1, TMA7B, GCLM, RNF10, ZFYVE26, NTNG2, ATF7IP2, PXDNL, SPATA19, IL9R, RPL15, PTPN6, ACKR4, ZDHHC2, NFAT5, MX2, ANKDD1B, BABAM2, XKR8, SHISAL1, LRRC28, OR8K3, OR2T8, IL26, CENPS-CORT,
EIF5AL1, PADI1, AGXT, ST3GAL4, CRYGS, PRAMEF26, KRTAP9-3, SMR3B, SCGN, MPIG6B, PPT1, SPART, ETDC, AQP3, KRTAP9-8, KRTAP9-4, RFPL4B, ERP29, CDK9, OPN4, TMEM265, KRTAP20-1, MYZAP, EPHB3, IFIT5,
OR4D1, P2RX7, VWA3A, GPR141, MPDU1, GSG1, TRAPPC11, RWDD4, CD84, AKR1C1, COL15A1, GUCY2F, RUNX1, SLC28A2, SPATC1, IMPACT, MUC13, ZNF93, CCRL2, PCDHA5, SPINT4, PLAC8L1, FAR1, PRDX2, THSD8,
ANTXRL, MRPL41, CDC16, RNASE1, ANGPTL8, ESRP2, BLOC1S3, MUL1, CRYAB, MAPKAP1, GABARAPL1, DAPK2, ATPAF2, RHOD, TMEM234, OR51F2, CRYBA2, CP, COPS5, GATA6, CHMP5, BAG1, ITM2B, SLC45A2, RAP1A,
STH, LRIG3, ZSCAN21, KCNK1, TRIM26, OR1J1, STK4, FER, CFHR5, SAXO1, RRAGA, LAX1, ZNF416, AADAC, SMARCAL1, CDYL, USP17L21, PRAMEF8, USP17L19, USP17L17, USP17L12, USP17L18, PCNP, PLCL1, OR4D10,
HCRT, PLPPR5, VPS8, IQCF6, IFNA6, TNFSF13B, TBC1D3G, LILRB1, ZNF212, FBXO8, STOML1, PML, N4BP1, MRPS35, ABCB4, KLK9, CMPK2, MAX, ZNF630, ABCA12, DDX27, OPCML, SRP72, CORO7-PAM16, CC2D1B,
TIMP1, IFT88, IFITM10, CLIC3, HSPG2, HPX, KCNMB3, ZFAND3, SGTA, ZNF41, DUSP14, GABRB2, CD46, TXK, TRPM1, CD300E, TTLL10, MUC15, SERPINA9, DLGAP3, ING3, ARIH1, NR3C1, JADE1, PLGRKT,
FBXO30, NHLH2, PMP22, TCP11X2, CCL2, GNAT2, MAP7D1, EIF3G, OR8D4, OR51B2, FPR1, PEF1, TREM1, CFAP73, DVL2, ADGRE1, CTSK, KIF5A, HAVCR2, ITK, CBFB, NTS, USP50, IZUMO3, TOR3A,
RGS9BP, RNF223, AZIN2, CCKAR, KRTAP10-10, PARP15, TAC4, TOB1, GPR15LG, P2RX3, ING4, QTRT2, GPAA1, USP25, DDX18, H2BC4, FAM185A, TBX22, CYP4F11, TES, LEFTY1, MRGPRX2, SCIMP, CD101, CDC14A,
DHDDS, TOMM5, TNNI3, RIPK3, CMTM8, ULBP3, UQCC1, KRTAP5-4, LCE2B, CEP44, FICD, EPX, CATSPERT, TNP1, GDNF, CXXC1, RYK, GNRH2, UTS2B, CCDC186, ERLN, OR52N5, LCE2C, MS4A18, PMP2,
BOLL, PRPF19, PLPPR2, EBNA1BP2, GORASP1, FKBP15, SLC31A1, WBP2, TPH1, DCHS1, WNT1, CT45A7, WNT7B, WSB1, CD93, TTF2, SDF2L1, PRRT1B, RARG, HTATIP2, ITPKC, ARAP3, CSF1R, INF2, ITGB1,
ZFP91, IL13RA2, NEK10, GUCA1C, IL36G, ZNF235, SERPINA6, MTMR2, CCDC121, RP1L1, GDF15, CCDC198, TUBB3, POGLUT3, TRIM5, EBLN1, RNF7, STATH, CIROP, REELD1, TMEM135, CLU, SPDYE1, TOX2, SLC36A2,
CAV2, ZSCAN5B, TRIM55, ETS2, TRPV3, DYNLT4, CCDC160, PRAMEF6, TNIP1, KCTD20, ACCSL, PXT1, CD109, NRXN1, AKR1E2, GSDMC, SLFNL1, SCGB2A2, COL10A1, PLPP6, TET2, PRAMEF4, AHNAK, USP17L1, NLRP2,
NEU2, ZNF280A, NXPE2, GZMK, GPR87, SSU72L5, SNX10, LDHA, GPD1L, CLEC7A, CLCN6, MTHFR, GJA1, CADPS2, SPTA1, GLIPR1L2, CHST11, TMPRSS15, AADACL3, TBC1D2, XAGE1A, NAA15, AADAT, CCL20, ATG13,
ABCA8, FAM236C, PRDM9, TECPR2, BTNL3, CCDC152, VTCN1, MAGEB18, CINP, CHD9NB, ZNF474, VPS41, STAT1, ZNF475, NOAZFP, SCOC, ACAD9, NFKBIE, HSD17B3, KRTAP19-8, MSANTD3-TMEFF1, IL31RA, RNF182, PCNX4, SPATA31F3,
TMEM156, LSM14A, PTTG1, AP3S1, ZNF133, OMG, NKIRAS2, SGPP2, TAGLN2, CHI3L1, ZNF705B, JRK, SPATA12, SLC13A4, KRTAP19-4, BCL3, DAW1, CXCR5, SNAP25, SIGLEC10, LCNL1, AKR1B10, FHAD1, KCTD11, PLEKHM2,
HTR3A, TMT1B, WDR17, BTNL2, MRPS23, ST18, RAB18, SNX1, SLC41A3, CIAO2A, PTAFR, ZNF728, ALDH3B2, RPS19BP1, FKBP1C, TM2D1, MMP12, LRFN5, CFAP90, LCE2A, TDO2, ZNF485, MOGAT1, NAA16, HAUS4,
PRX, TUBGCP5, AGXT2, EZHIP, RNPEPL1, ZNF92, SDCBP2, DMAC1, POLR1H, ZBBX, POLR1B, DCLRE1A, CIITA, CSDE1, STXBP1, NHLRC2, RIPOR2, DUSP13A, RPAP3, CASP12, LNX2, PPP2CA, PSMD12, DCSTAMP, FBLIM1,
GPR107, NR1I3, FUBP3, OR4F15, SEC14L1, CNOT12, FABP9, KRTAP5-2, CEP85L, FASLG, CDH10, ZNF134, LAG3, BPIFC, SEMA6C, RXFP1, RAB3B, SNTB1, AIFM2, SLC49A4, PGK2, SMPDL3A, PCMT1, GAL3ST3, ZNF674,
NUP43, SLC7A13, MT2A, KRT15, KRTAP10-4, MKLN1, MUS81, CNGA1, MRGPRD, HGFAC, NOL12, RAB3IP, HBD, SLC41A2, CNN1, METAP2, TTK, VEGFD, VGF, SRXN1, GZF1, DEDD2, AMOTL1, ZNF215, NOP9,
PRICKLE1, NAT16, KLK6, KCNG1, S100P, ACD, PARD6A, TMC6, NANOS1, TMEM120A, COL5A2, ERMP1, TRMU, RGS2, NKIRAS1, PRR9, TBC1D17, CHRNB4, SIGLEC7, FETUB, SBK2, TRIM38, RFFL, TRIP6, PVALB,
ZNF562, SYP, CCDC70, TTC21B, DDHD2, SLC9A8, TBC1D28, FGB, KLK2, RANBP6, PITRM1, OR4C46, OR5AS1, TOM1L1, SLC25A23, FYCO1, NME1-NME2, NME1, LRIF1, PCDHA9, RCAN1, RDH13, NPIPA5, ARL14, AP5M1,
MYH16, OOSP4A, SPRR3, CCDC187, ABLIM3, FEZF2, OR12D1, ZNF226, DNAJC12, S100A12, ABI3BP, KRT28, SLC2A9, LRRFIP2, USP17L2, USP17L7, GPNMB, ZNG1F, KIF3B, TMED9, HSPB3, PRSS55, MAGEB6, OOSP2, F11R,
MBL2, STAC, GOLGA1, OR10K2, MRPS6, TAF3, LMOD3, PIK3C2G, OR2H1, SLC22A7, RRP15, GIMAP6, CALCB, OR11A1, BDKRB2, CEACAM1, GRAMD4, NOLC1, CFHR3, URM1, RAB11A, TBCE, PCDHA13, GTPBP4, IARS1,
TNFAIP6, CLIC2, SLC27A2, DDR2, IFI44L, F8, SPATA4, PAEP, FOXA1, PLEKHG4, ANGPT1, VIT, ZNF705A, DMPK, DOP1B, EFCAB13, KLHL3, DKK4, PLGLB1, OR4K14, RNF133, VPS25, EXOC1, FSD2, EMB,
MED6, MARCHF7, CDH17, PODN, ZNF75A, IGFL2, SRPK2, KRTAP19-6, FHIP2A, AGPAT1, GALNT8, PSMC6, GARIN1B, LY96, S100A7, REXO2, TTC24, OR2B11, TINAGL1, ALDH3A1, PPIE, ABT1, APOA5, TRAF3, DHRS3,
CHD1L, HEPH, SPRR1B, MUC2, PIK3CA, FMO5, GPR34, OR5B2, TAF7, OR1B1, ATP6V1G3, PLSCR5, IFIT1, CSNK1G3, RPP21, TSEN15, RNLS, RAB7A, ATP6V1D, TRAPPC3L, CTNNB1, KIAA1210, LMTK2, IL23A, WASHC4,
PAGE3, TFG, ALDH1A1, CRYM, DDX60L, FBXO22, GBP6, OR4S2, PTP4A1, KRTAP4-9, LOC100996750, EPC2, OAS2, TRIB1, CDK16, TAS2R4, SPATA20, DIPK2A, MSANTD3, KRTAP9-2, ATG16L2, NDUFA9, SYNPO2L, FER1L6, AKAP3,
RHOBTB3, CR1L, LRRC43, ECM1, PARP14, TCL1A, PDE6H, BICDL1, ANAPC10, PBX1, HS3ST2, DEFB115, LGR5, EPS8L1, CAPN8, TAFAZZIN, HCLS1, ZNF324B, PZP, MRPL13, NAT10, HAL, COQ8B, PSORS1C1, LBR,
SERP1, SERTAD1, OR2T5, NXF1, COL14A1, SOD3, ACMSD, BDKRB1, C5AR1, INHBE, G6PC2, BBX, GREM1, ARHGEF10, SSTR2, SNX20, LRRC70, IDS, CTR9, OR10X1, ALOXE3, DUSP28, ADAM28, TMEM39A, FARP1,
SPATA31F1, LGALS12, CPLX2, RFX3, ST8SIA5, SLC35B3, CXCL9, GRAMD1C, CYP4A22, KRTAP21-1, CXCL10, LLGL1, SELENOK, LHFPL1, DMD, GDPD1, KCNK15, RIOK2, OSTN, ENTREP1, ZFHX4, SLC10A4, UGT2B7, NEBL, OR11H1,
TIPRL, GOLT1A, HOMEZ, HESX1, IL33, SEC24A, CPAMD8, CA9, BAZ2A, OR6K6, ECM2, KCTD16, SETD4, SPACA4, ERBB2, DEFB104B, PGA3, ZNRF2, SFI1, MGAT5B, MRGPRX4, HSFX4, TTC23, OR6F1, KRT38,
OR52A1, CTCF, RCOR3, COG2, PRAMEF33, RBAK-RBAKDN, KCNJ3, AFM, TAS2R9, OR8H3, MGP, ABCG1, SNRPB2, SLC9A9, DUT-AS1, RYR1, UNC93A, DUSP22, AOC3, SGMS2, OR2A2, PLEKHA6, A4GNT, TRPM6, TP53INP2,
MYO16, EME1, SLC13A1, EREG, AQP10, SYS1, SUSD6, PTPRM, SCYL3, SMIM20, RABGAP1, DIO2, CBLL1, GSTA3, FSHB, PBDC1, OR4A16, DEFB131B, DEFB131A, GALP, OR56A4, IFI27, KLHL36, TRAK2, RHOH,
CCDC149, MYSM1, RNASEL, PHACTR1, IGFL1, CNTF, SNX13, DNASE1L3, SLC50A1, INSL4, ZNF789, SRI, ARHGAP9, PP2D1, CNGA3, CCNI, NECAB3, SELENOP, SERPINA2, GNAT3, TCN1, PER2, TINF2, PPM1M, UQCC6,
FAM236A, UFM1, TRAPPC6A, DNPEP, ZMIZ1, SPG11, PLEKHM3, HSPA13, CA4, CYLC2, TEX13D, HSPB7, STMND1, SHISA5, CPNE5, IYD, PLD4, IFI30, CORO1A, TAMALIN, TBC1D19, RSPH3, DGUOK, APOL3, ERCC6L,
ATP7A, PGK1, F9, PYDC2, NAT8, IDI2, CD163, OR4K13, TNS4, ATP10B, KLK10, TM4SF4, PCDHB7, SLF2, PRKD1, OR8K5, MT1HL1, RGS21, OR4M2B, CAPZA2, CEP70, INPP5K, ENAM, RASGRP4, CNDP2,
PMFBP1, TBC1D21, OR2C1, ANKHD1-EIF4EBP3, PABIR1, AGGF1, SBDS, GRM5, PLB1, NKAPD1, TRIM49, GSDME, AOAH, CSF2RB, UBE2B, HNF1A, CDKL3, KRTAP4-6, FABP2, TMEM97, LRRN4CL, MIOX, SF3B1, OR14I1, TAS2R50,
COA6, OR52I2, BDNF, KRABD2, UHMK1, USP17L30, RIC8B, USP17L28, USP17L22, USP17L23, USP17L20, MANEA, USP17L5, USP17L29, USP17L26, USP17L27, USP17L24, USP17L25, GFI1, USP17L15, USP17L13, USP17L11, OR10K1, ATP2C1, ANKRD40,
SLC22A14, DYNLRB2, NUDT4B, H2BC6, CCDC191, EPYC, ARFGEF3, DKK1, BTN3A3, CATSPERE, CHIA, OR8K1, TRPV1, OR4K2, DOT1L, TBL1X, PKD2L2, GNE, RGPD2, DCUN1D1, IL10, OR52H1, IQCF3, ZIK1, CDC20B,
LMAN2, NAMPT, LSM10, IQCF2, H2BC12, SERPINB5, MARK1, NAP1L2, CALN1, LGALS16, NUP107, BPNT1, TAC3, ANKRD7, MPP3, RPS3A, SLC31A2, SCGB1D1, ELOF1, BRD2, GYS2, TAS2R13, SLC44A5, BAAT, SYNGAP1,
ZNHIT1, OR8S1, IQCF5, BCOR, SCG3, CD2, ABHD16A, HSFX3, KCNF1, GJB1, LCE1E, IL15, KIF2C, PNKD, ARSJ, TCF7L2, DEFB103B, GPR4, LAMTOR3, SEC62, TMEM116, PDIK1L, MINDY1, PRUNE1, ALG2,
SEC61B, PAX4, FGFBP1, ANKUB1, SULT2A1, UBASH3B, PTPMT1, COX19, PLCB4, SPACA5, PTPRN2, MPPED2, RNASEH2A, EPPIN, RNF17, COQ4, MICU3, OR52E5, BPNT2, NLGN1, TYK2, WBP2NL, SYTL5, CHAMP1, APOBEC3C,
CFAP20DC, AP4B1, NPC1L1, JKAMP, L3HYPDH, NDUFAF3, GABRG1, NEK3, BSN, UGT1A3, SEC16B, DEFB103A, HDX, UBA52, ZIM3, STAM, RTL3, SP8, YTHDF3, KRTAP6-1, FKBP2, BEND2, CKS1B, RANBP17, METTL16,
ATF5, SHC1, DEPDC5, GLO1, DNAAF5, SMIM5, IL38, ZCWPW2, SNORC, ARTN, MAPK13, ACTBL2, CEP295, FRG1, DDI2, MAGEA10, CRY1, IFNL3, RTF2, SETD1A, VTI1A, SPEG, MYC, OR52E2, AADACL2,
DDX43, ZNF800, ATOSA, PDP2, CLEC12A, BMX, ADAMTS10, GKAP1, KRTAP4-8, EIF2D, HDHD2, GOLGA6L7, BCL2L2, BLOC1S2, TAAR1, RGPD1, CRHBP, COMMD2, AFF4, FBLN1, RAD17, WASH8P, SAMD4B, GMFG, GAPT,
OR4C16, GOSR2, OR4N2, WHR1, MOK, FAM177B, STRADB, AWAT1, PPP1R10, SRBD1, AMY1A, TGFBR1, OR10A4, TPBG, KICS2, GADL1, S100A9, CLEC5A, TZMP1, TTC4, NISCH, GAST, PI4K2A, GIPR, KRTAP9-1,
FAM91A1, CCL22, TMPRSS11D, IL2, CHRNA9, SLC43A3, CRISP3, PPP1R16B, FOXK2, RERGL, KRTAP12-2, DENND6A, LIPK, PIKFYVE, LAMB1, WDR6, FUT8, CHTOP, MTMR11, ACTA2, CIBAR1, ATAD5, SELL, MCAT, PROC,
VSNL1, PLA1A, MXD1, TNFSF15, GPN2, OR5P2, PPP3CC, CBR3, NEFL, SEPHS2, WDR11, CLCN3, NEK1, SCG2, MPP2, HBG1, CASC3, TMEM38A, NOP56, GPR6, ADH6, SLAMF7, RAB43, TPTE, FDCSP,
COLEC12, NACA2, TFAP2B, KIF11, FABP1, TBC1D3K, TIPE3, IDE, TBC1D3E, KCTD17, CSNK2A3, ANKRD42, PSMD14, MSI2, VPS13A, SLTM, FLCN, PDE7B, BTG4, BPIFA3, ZNF253, IQANK1, DRC11L, KLHDC8B, PLAAT2,
TTC9, DDOST, ZNF506, HOXC10, CNKSR2, ZNF90, KRTAP12-1, SAP30, ATF6B, GULP1, BCAS1, ADAM22, SIRT2, IFIT1B, SEMA4C, PPP2R3C, ARHGAP19, MMRN2, GCN1, BNIP3L, ZNF655, NUDT16, BLVRB, KCNJ1, SH2D5,
FAM167B, ELF3, GREB1, SESN2, HELZ, PTGFR, TMC3, CATSPERZ, SMC3, KDM5C, SLPI, CYB5R5, DPH3, CCDC12, HR, ANKRD37, KRTAP19-3, OCRL, PRMT9, ANGPTL4, MALSU1, H2AC4, GPC6, KLHL10, ZNF84,
NDUFB4, AFF1, CLDN12, PCYT1A, SOS1, TRPM2, GJD4, ADCY10, DKK2, LIN28B, OBI1, IGF1, WDR49, CD1B, NR1I2, SCGB1D4, KCNJ6, TSPAN1, H2BC1, H2AC1, SLC25A21, ZMPSTE24, ABCC11, GLI4, UBR4,
DIO3, PPIAL4E, ZNF581, ZNF580, GJC3, APOA4, CASP7, CHI3L2, CCDC183, CABS1, WNT2B, CHRNA6, ENTPD3, ALDH4A1, HSD11B1L, MICOS13, ITM2A, CALM3, CYP4B1, EPB41L4A, ZNF197, RPS6KL1, PCK1, SMLR1, MRPS15,
ARHGEF26, TRMT9B, B4GALT2, RAB28, PPP1R11, VWCE, LGALS3, CBX3, RPL17-C18orf32, HNRNPA2B1, NECTIN2, RNF216, SPIN2B, RSAD1, GPRC5D, IL17F, CLEC16A, IL20RB, UBD, SACK1E, IMMT, RBM28, TRAIP, RRP8, ILK,
DEUP1, NRIP2, GRK4, ZRANB2, METTL14, PRSS36, RRS1, HSPB9, TNRC6A, ADCYAP1, TNFAIP1, IFT20, SFTPA1, CRTAM, ZNF136, THRSP, EDDM3B, SLC4A5, BPIFA1, GGTLC3, SMIM38, HOATZ, SPMAP2, CDCP1, HLA-DRB1,
HLA-DRB5, PARP3, TSPY10, SPADH, OPN1MW3, RPA3, DIAPH2, FAM156B, WDR81, TEX12, FAM162B, DUS4L-BCAP29, ARHGEF16, TNRC6B, DDX56, N4BP2L1, EVA1A, NDUFA5, KCNJ8, MRC2, HSFX1, ZNF660, CA5B, HDGFL1, GRM1,
HERPUD2, SLC20A1, PRPF4, CDC26, CD80, HMG20B, ANAPC2, TAS2R20, LCE2D, DRD2, TUBG2, KCNJ9, CLDN22, PLPP7, UFD1, THUMPD3, SRGAP2, PINX1, PSORS1C2, MAGEA1, CYSTM1, FZD1, BIRC2, SH3RF2, KCNK5,
STMN2, CBY2, ZNF395, SCGB3A2, FMO3, EIF1AX, GNB3, MAGEC2, ASB2, PCGF3, MRPS33, TNFRSF10D, FBXL6, OAF, ZNF727, LRCOL1, BOLA3, EMD, PIGK
